Organism: Homo sapiens
Source: miEAA, miRTarBase mature

microRNAs (1):
- hsa-miR-375-3p

microRNA set: TRMT10A
